Organism: Homo sapiens
Source: Harmonizome dataset DisGeNET Gene-Disease Associations
Set type: disease
Association: gene-disease associations curated from genetic association studies
Measurement: genetic association by data aggregation from genome-wide association and other genetic association studies

Genes (8):
ACTB, ARHGAP31, DLL4, DOCK6, EGF, EOGT, NOTCH1, RBPJ

Gene set: Adams Oliver Syndrome
Link: https://www.disgenet.org/browser/0/1/0/C0265268
